# regulation of the force of heart contraction by cardiac conduction

Organism: Rattus norvegicus
Source: Gene Ontology annotations
Aspect: biological process
Evidence codes: IEA electronic annotation; ISO sequence orthology

A cardiac conduction process that modulates the extent of heart contraction, changing the force with which blood is propelled.

Genes annotated directly (2):
- Pln (phospholamban): acts upstream of or within, ISO
- Slc9a1 (solute carrier family 9 member A1): involved in, IEA; ISO

Identifier: GO:0086092
Parent terms: is a regulation of the force of heart contraction; is a cardiac conduction
